# Feeding difficulties in infancy (part 2 of 2)

Organism: Homo sapiens
Source: Human Phenotype Ontology gene annotations

Impaired feeding performance of an infant as manifested by difficulties such as weak and ineffective sucking, brief bursts of sucking, and falling asleep during sucking. There may be difficulties with chewing or maintaining attention.

Genes with this phenotype in their diseases, continued:
- TIMMDC1: mitochondrial complex I deficiency, nuclear type 31 (OMIM:618251, 2/3)
- OCRL: Oculocerebrorenal syndrome of Lowe (ORPHA:534, frequent)
- MYH3: Freeman-Sheldon syndrome (ORPHA:2053, very frequent); Freeman-Sheldon syndrome (OMIM:193700, very frequent)
- MOGS: MOGS-congenital disorder of glycosylation (OMIM:606056)
- CRLF1: Cold-induced sweating syndrome 1 (OMIM:272430)
- IKBKG: Hypohidrotic ectodermal dysplasia with immunodeficiency (ORPHA:98813, occasional)
- IFT74: Isolated Joubert syndrome (ORPHA:475, frequent)
- CISD2: Wolfram syndrome (ORPHA:3463, frequent)
- PRDM16: 1p36 deletion syndrome (ORPHA:1606, frequent)
- EFTUD2 (elongation factor Tu GTP binding domain containing 2): mandibulofacial dysostosis-microcephaly syndrome (OMIM:610536)
- SUFU: Isolated Joubert syndrome (ORPHA:475, frequent)
- B9D1: Isolated Joubert syndrome (ORPHA:475, frequent)
- PEX14: Zellweger syndrome (ORPHA:912, very frequent)
- INPP5E: Isolated Joubert syndrome (ORPHA:475, frequent); Joubert syndrome with hepatic defect (ORPHA:1454, frequent)
- LHX3 (LIM homeobox 3): Hypothyroidism due to deficient transcription factors involved in pituitary development or function (ORPHA:226307, frequent)
- SMC3: Cornelia de Lange syndrome 3 (OMIM:610759, 11/16); Cornelia de Lange syndrome (ORPHA:199, frequent)
- ST3GAL5: GM3 synthase deficiency (OMIM:609056, 6/8)
- TMEM231: Orofaciodigital syndrome type 6 (ORPHA:2754, frequent)
- HYLS1: Isolated Joubert syndrome (ORPHA:475, frequent)
- BCOR: Oculofaciocardiodental syndrome (ORPHA:2712, occasional)
- MAP2K1: cardiofaciocutaneous syndrome 1 (OMIM:115150); Cardiofaciocutaneous syndrome (ORPHA:1340, very frequent); Noonan syndrome 1 (OMIM:163950, 35/56)
- FARS2: Autosomal recessive spastic paraplegia type 77 (ORPHA:466722, occasional)
- RASA2: Noonan syndrome (ORPHA:648, frequent)
- RNF13: developmental and epileptic encephalopathy, 73 (OMIM:618379, 2/3)
- TGFBR2: Squamous cell carcinoma of the esophagus (ORPHA:99977, very frequent)
- PCCB: propionic acidemia (OMIM:606054)
- EPG5 (ectopic P-granules 5 autophagy tethering factor): Vici syndrome (ORPHA:1493, occasional)
- MKRN3-AS1: Prader-Willi syndrome (OMIM:176270, very frequent)
- DUOXA2: Familial thyroid dyshormonogenesis (ORPHA:95716, frequent)
- GP1BB: 22q11.2 deletion syndrome (ORPHA:567, occasional)
- B9D2: Isolated Joubert syndrome (ORPHA:475, frequent)
- TPM2: congenital myopathy 23 (OMIM:609285, 1/2)
- TRAF3IP2: Chronic mucocutaneous candidiasis (ORPHA:1334, occasional)
- LAMB2: Pierson syndrome (ORPHA:2670, frequent)
- HIRA: 22q11.2 deletion syndrome (ORPHA:567, occasional)
- WNK1: neuropathy, hereditary sensory and autonomic, type 2A (OMIM:201300)
- CNOT3: intellectual developmental disorder with speech delay, autism, and dysmorphic facies (OMIM:618672, 1/16)
- RPL10: intellectual developmental disorder, X-linked, syndromic 35 (OMIM:300998, 1/4)
- AVPR2: diabetes insipidus, nephrogenic, X-linked (OMIM:304800)
- RAC1 (Rac family small GTPase 1): intellectual developmental disorder, autosomal dominant 48 (OMIM:617751, 3/6); Microcephaly-corpus callosum and cerebellar vermis hypoplasia-facial dysmorphism-intellectual disability syndrome (ORPHA:500159, frequent)
- RPGRIP1L: Joubert syndrome with hepatic defect (ORPHA:1454, frequent)
- TRIO: intellectual developmental disorder, autosomal dominant 63, with macrocephaly (OMIM:618825, 5/8); Micrognathia-recurrent infections-behavioral abnormalities-mild intellectual disability syndrome (ORPHA:476126, frequent)
- DDC: aromatic L-amino acid decarboxylase deficiency (OMIM:608643, 5/11)
- ZNHIT3: PEHO syndrome (OMIM:260565)
- BTD: biotinidase deficiency (OMIM:253260)
- NFIX (nuclear factor I X): Malan overgrowth syndrome (ORPHA:420179, frequent)
- CYP11B2: corticosterone methyloxidase type 1 deficiency (OMIM:203400)
- PDGFRA: Cleft lip/palate (ORPHA:199306, frequent)
- RAF1: Noonan syndrome (ORPHA:648, frequent)
- WASHC5: 3C syndrome (ORPHA:7, occasional)
- TPO: Familial thyroid dyshormonogenesis (ORPHA:95716, frequent)
- CASZ1: 1p36 deletion syndrome (ORPHA:1606, frequent)
- CASR: neonatal severe primary hyperparathyroidism (OMIM:239200)
- EP300: Rubinstein-Taybi syndrome due to EP300 haploinsufficiency (ORPHA:353284, frequent); Rubinstein-Taybi syndrome due to CREBBP mutations (OMIM:180849, 4/4)
- SPEN: 1p36 deletion syndrome (ORPHA:1606, frequent)
- POMT1: muscular dystrophy-dystroglycanopathy (congenital with brain and eye anomalies), type A1 (OMIM:236670, 2/2)
- ELP1: Familial dysautonomia (ORPHA:1764, very frequent); Riley-Day syndrome (OMIM:223900)
- TET3: Beck-Fahrner syndrome (OMIM:618798, 4/7)
- MTHFR: Homocystinuria due to methylene tetrahydrofolate reductase deficiency (ORPHA:395, occasional)
- PEX6: peroxisome biogenesis disorder 4A (Zellweger) (OMIM:614862); Zellweger syndrome (ORPHA:912, very frequent)
- KLHL40: Severe congenital nemaline myopathy (ORPHA:171430, occasional)
- FKTN: muscular dystrophy-dystroglycanopathy (congenital with brain and eye anomalies), type A1 (OMIM:236670, 2/2)
- SNORD116-1: Prader-Willi syndrome (OMIM:176270, very frequent)
- TMEM67 (transmembrane protein 67): Isolated Joubert syndrome (ORPHA:475, frequent); Joubert syndrome with hepatic defect (ORPHA:1454, frequent)
- NEB: Severe congenital nemaline myopathy (ORPHA:171430, occasional)
- COL1A1: Caffey disease (ORPHA:1310, occasional)
- VPS13B: Cohen syndrome (OMIM:216550); Cohen syndrome (ORPHA:193, frequent)
- KDM3B: Diets-Jongmans syndrome (OMIM:618846, 9/15)
- TAFAZZIN: Barth syndrome (ORPHA:111, occasional)
- CHD8: 14q11.2 microduplication syndrome (ORPHA:261229, occasional)
- KDM6A: Kabuki syndrome 2 (OMIM:300867, 42/50); Kabuki syndrome 1 (OMIM:147920, 32/36)
- SAMHD1: Aicardi-Goutieres syndrome 5 (OMIM:612952)
- RREB1: 22q11.2 deletion syndrome (ORPHA:567, occasional)
- TAF4: intellectual developmental disorder, autosomal dominant 73 (OMIM:620450, 1/1)
- TSPYL1: sudden infant death-dysgenesis of the testes syndrome (OMIM:608800, 21/21)
- KIAA0753: Isolated Joubert syndrome (ORPHA:475, frequent); Jeune syndrome (ORPHA:474, occasional); Orofaciodigital syndrome type 6 (ORPHA:2754, frequent)
- IVD: Isovaleric acidemia (ORPHA:33, frequent)
- HADH (hydroxyacyl-CoA dehydrogenase): 3-hydroxyacyl-CoA dehydrogenase deficiency (OMIM:231530); Hyperinsulinism due to short chain 3-hydroxylacyl-CoA dehydrogenase deficiency (ORPHA:71212, occasional)
- UQCRFS1: mitochondrial complex III deficiency, nuclear type 10 (OMIM:618775, 2/2)
- LUZP1: 1p36 deletion syndrome (ORPHA:1606, frequent)
- ARHGEF38 (Rho guanine nucleotide exchange factor 38): Cleft lip/palate (ORPHA:199306, frequent)
- IFT80: Jeune syndrome (ORPHA:474, occasional)
- SMC1A: Cornelia de Lange syndrome (ORPHA:199, frequent)
- MMP23B: 1p36 deletion syndrome (ORPHA:1606, frequent)
- AUTS2: Autism spectrum disorder due to AUTS2 deficiency (ORPHA:352490, frequent)
- RRAS2: noonan syndrome 12 (OMIM:618624, 3/6); Noonan syndrome (ORPHA:648, frequent)
- EMG1: Bowen-Conradi syndrome (ORPHA:1270, very frequent)
- GFM1: Hepatoencephalopathy due to combined oxidative phosphorylation defect type 1 (ORPHA:137681, frequent)
- WFS1: Wolfram syndrome (ORPHA:3463, frequent)
- MTO1: Mitochondrial hypertrophic cardiomyopathy with lactic acidosis due to MTO1 deficiency (ORPHA:314637, frequent)
- POGZ: White-Sutton syndrome (ORPHA:468678, frequent)
- DLX4: Cleft lip/palate (ORPHA:199306, frequent)
- LZTR1: Noonan syndrome (ORPHA:648, frequent)
- MOCS1: sulfite oxidase deficiency due to molybdenum cofactor deficiency type A (OMIM:252150)
- SDHAF1: Isolated succinate-CoQ reductase deficiency (ORPHA:3208, occasional)
- PLXND1: Moebius syndrome (ORPHA:570, very frequent)
- SNORD115-1: Prader-Willi syndrome (OMIM:176270, very frequent)
- UBE3A (ubiquitin protein ligase E3A): Angelman syndrome (OMIM:105830, 20/26); Angelman syndrome due to imprinting defect in 15q11-q13 (ORPHA:411515, frequent)
- PEX12: peroxisome biogenesis disorder 3A (Zellweger) (OMIM:614859); Zellweger syndrome (ORPHA:912, very frequent)
- CLCN1: Thomsen and Becker disease (ORPHA:614, occasional)
- ELN: Williams-Beuren syndrome (OMIM:194050, frequent)
- ERCC8: Cockayne syndrome type 2 (ORPHA:90322, occasional)
- LARGE1 (LARGE xylosyl- and glucuronyltransferase 1): muscular dystrophy-dystroglycanopathy (congenital with brain and eye anomalies), type A1 (OMIM:236670, 2/2)
- PANK2: pantothenate kinase-associated neurodegeneration (OMIM:234200)
- SOS2: Noonan syndrome (ORPHA:648, frequent)
- MAP3K7: frontometaphyseal dysplasia 2 (OMIM:617137, occasional)
- FAT4: Cerebrofacioarticular syndrome (ORPHA:314679, very frequent)
- HSPG2: 1p36 deletion syndrome (ORPHA:1606, frequent); Schwartz-Jampel syndrome (ORPHA:800, occasional)
- KAT8: Li-Ghorbani-Weisz-Hubshman syndrome (OMIM:618974, 3/9)
- BIN1 (bridging integrator 1): myopathy, centronuclear, 2 (OMIM:255200)
- TRMU: acute infantile liver failure due to synthesis defect of mtDNA-encoded proteins (OMIM:613070, 13/13)
- COX10: mitochondrial complex IV deficiency, nuclear type 3 (OMIM:619046, 1/2)
- POU1F1: Hypothyroidism due to deficient transcription factors involved in pituitary development or function (ORPHA:226307, frequent)
- GTPBP3 (GTP binding protein 3, mitochondrial): Combined oxidative phosphorylation defect type 23 (ORPHA:444013, occasional)
- SDHB: Isolated succinate-CoQ reductase deficiency (ORPHA:3208, occasional); mitochondrial complex 2 deficiency, nuclear type 4 (OMIM:619224, 1/1)
- SLC6A8 (solute carrier family 6 member 8): creatine transporter deficiency (OMIM:300352)
- UBB: Cleft hard palate (ORPHA:101023, frequent)
- NDUFAF8: mitochondrial complex I deficiency, nuclear type 34 (OMIM:618776)
- PEX11B: Zellweger syndrome (ORPHA:912, very frequent)
- POMT2 (protein O-mannosyltransferase 2): muscular dystrophy-dystroglycanopathy (congenital with brain and eye anomalies), type A1 (OMIM:236670, 2/2)
- IYD: Familial thyroid dyshormonogenesis (ORPHA:95716, frequent)
- DYNC2H1: Jeune syndrome (ORPHA:474, occasional)
- SKI: 1p36 deletion syndrome (ORPHA:1606, frequent); Shprintzen-Goldberg syndrome (OMIM:182212, 9/37)
- SEC63: Isolated polycystic liver disease (ORPHA:2924, occasional)
- TXNL4A: choanal atresia-hearing loss-cardiac defects-craniofacial dysmorphism syndrome (OMIM:608572)
- PRDX1 (peroxiredoxin 1): methylmalonic aciduria and homocystinuria type cblC (OMIM:277400)
- GOT2: developmental and epileptic encephalopathy, 82 (OMIM:618721, 4/4)
- TCTN2: Isolated Joubert syndrome (ORPHA:475, frequent)
- SNHG14: Prader-Willi syndrome (OMIM:176270, very frequent)
- ERCC6 (ERCC excision repair 6, chromatin remodeling factor): Cockayne syndrome type 2 (ORPHA:90322, occasional); COFS syndrome (ORPHA:1466, very frequent)
- OPA1 (OPA1 mitochondrial dynamin like GTPase): mitochondrial DNA depletion syndrome 14B (cardioencephalomyopathic type) (OMIM:616896, 2/2)
- KANSL1: Koolen-de Vries syndrome (OMIM:610443, frequent)
- TGFB1: Camurati-Engelmann disease (ORPHA:1328, occasional)
- RAPSN (receptor associated protein of the synapse): fetal akinesia deformation sequence 2 (OMIM:618388, 2/2)
- IL17F: Chronic mucocutaneous candidiasis (ORPHA:1334, occasional)
- SCNN1A: Generalized pseudohypoaldosteronism type 1 (ORPHA:171876, occasional); pseudohypoaldosteronism, type IB1, autosomal recessive (OMIM:264350)
- SCYL2: arthrogryposis multiplex congenita 4, neurogenic, with agenesis of the corpus callosum (OMIM:618766, 6/6)
- NAPB (NSF attachment protein beta): developmental and epileptic encephalopathy 107 (OMIM:620033, 1/1)
- MMAB: methylmalonic aciduria, cblB type (OMIM:251110)
- TRAPPC4: neurodevelopmental disorder with epilepsy, spasticity, and brain atrophy (OMIM:618741)
- IGF2: Silver-Russell syndrome due to an imprinting defect of 11p15 (ORPHA:231140, frequent); Silver-Russell syndrome due to a point mutation (ORPHA:397590, very frequent)
- GRB10: Silver-Russell syndrome due to maternal uniparental disomy of chromosome 7 (ORPHA:96182, frequent)
- CBY1: Isolated Joubert syndrome (ORPHA:475, frequent)
- SDHD: Isolated succinate-CoQ reductase deficiency (ORPHA:3208, occasional)
- SLC46A1: hereditary folate malabsorption (OMIM:229050)
- ARID1B: Coffin-Siris syndrome 1 (OMIM:135900)
- SLC16A2: Allan-Herndon-Dudley syndrome (ORPHA:59, frequent); Allan-Herndon-Dudley syndrome (OMIM:300523)
- MKS1: Isolated Joubert syndrome (ORPHA:475, frequent)
- PURA: PURA-related severe neonatal hypotonia-seizures-encephalopathy syndrome due to a point mutation (ORPHA:438216, very frequent); Severe neonatal hypotonia-seizures-encephalopathy syndrome due to 5q31.3 microdeletion (ORPHA:314655, frequent)
- SDHA: Isolated succinate-CoQ reductase deficiency (ORPHA:3208, occasional)
- FAM149B1: Orofaciodigital syndrome type 6 (ORPHA:2754, frequent)
- PDE6D (phosphodiesterase 6D): Isolated Joubert syndrome (ORPHA:475, frequent); Orofaciodigital syndrome type 6 (ORPHA:2754, frequent)
- PUF60: 8q24.3 microdeletion syndrome (ORPHA:508488, frequent)
- UNC45B: myofibrillar myopathy 11 (OMIM:619178, 1/1)
- RAD21: Cornelia de Lange syndrome (ORPHA:199, frequent)
- COBLL1: Cleft lip/palate (ORPHA:199306, frequent)
- SLC9A6: Christianson syndrome (ORPHA:85278, frequent)
- PIEZO2: arthrogryposis, distal, with impaired proprioception and touch (OMIM:617146, 2/11)
- HLCS: holocarboxylase synthetase deficiency (OMIM:253270, 1/1)
- KIF1A: neuropathy, hereditary sensory and autonomic, type 2A (OMIM:201300)
- ARX: X-linked lissencephaly with abnormal genitalia (OMIM:300215)
- PWAR1: Prader-Willi syndrome (OMIM:176270, very frequent)
- FARSA: Rajab interstitial lung disease with brain calcifications 2 (OMIM:619013, 1/1)
- ALG14: myopathy, epilepsy, and progressive cerebral atrophy (OMIM:619036, 2/5)
- IFT140: Jeune syndrome (ORPHA:474, occasional)
- BRD4: Cornelia de Lange syndrome (ORPHA:199, frequent)
- DLG1: Cleft lip/palate (ORPHA:199306, frequent)
- ATP6V0A2: autosomal recessive cutis laxa type 2A (OMIM:219200)
- BCKDHA: maple syrup urine disease type 1A (OMIM:248600)
- ISCA1: Multiple mitochondrial dysfunctions syndrome type 5 (ORPHA:569274, very frequent)
- SCNN1G: Generalized pseudohypoaldosteronism type 1 (ORPHA:171876, occasional)
- SEMA3E: CHARGE syndrome (ORPHA:138, very frequent)
- JMJD1C (jumonji domain containing 1C): 22q11.2 deletion syndrome (ORPHA:567, occasional)
- UBE3B: oculocerebrofacial syndrome, Kaufman type (OMIM:244450, 4/4)
- MAU2: Cornelia de Lange syndrome (ORPHA:199, frequent)
- RTL1: Kagami-Ogata syndrome due to maternal 14q32.2 hypermethylation (ORPHA:254534, very frequent); Temple syndrome due to paternal 14q32.2 microdeletion (ORPHA:254525, occasional)
- PEX13: Zellweger syndrome (ORPHA:912, very frequent)
- PSAP: Metachromatic leukodystrophy, late infantile form (ORPHA:309256, occasional)
- RAB3GAP1: Cataract-intellectual disability-hypogonadism syndrome (ORPHA:1387, very frequent)
- IL17RA: Chronic mucocutaneous candidiasis (ORPHA:1334, occasional)
- TREX1: Aicardi-Goutieres syndrome 1 (OMIM:225750)
- TMEM218: Isolated Joubert syndrome (ORPHA:475, frequent)
- GMPPA: Triple A syndrome (ORPHA:869, frequent)
- CLEC7A: Chronic mucocutaneous candidiasis (ORPHA:1334, occasional)
- TOPORS: Orofaciodigital syndrome type 6 (ORPHA:2754, frequent)
- DPYSL5: 3C syndrome (ORPHA:7, occasional)
- PEX5: Zellweger syndrome (ORPHA:912, very frequent)
- DYRK1A: DYRK1A-related intellectual disability syndrome (OMIM:614104, 13/14)
- KMT2D: Kabuki syndrome 1 (OMIM:147920, 32/36)
- UGP2: developmental and epileptic encephalopathy, 83 (OMIM:618744, 15/17)
- KATNIP: Isolated Joubert syndrome (ORPHA:475, frequent)
- PTPN11: Noonan syndrome (ORPHA:648, frequent); Noonan syndrome 1 (OMIM:163950, 35/56)
- TOGARAM1: Isolated Joubert syndrome (ORPHA:475, frequent)
- TCTN1 (tectonic family member 1): Isolated Joubert syndrome (ORPHA:475, frequent)
- HADHB (hydroxyacyl-CoA dehydrogenase trifunctional multienzyme complex subunit beta): Mitochondrial trifunctional protein deficiency (ORPHA:746, frequent)
- LIFR (LIF receptor subunit alpha): Stüve-Wiedemann syndrome (ORPHA:3206, very frequent)
- WDR19: Jeune syndrome (ORPHA:474, occasional)
- GABRD: 1p36 deletion syndrome (ORPHA:1606, frequent)
- FLCN: Potocki-Lupski syndrome (OMIM:610883)
- PIBF1: Isolated Joubert syndrome (ORPHA:475, frequent)
- SATB2: SATB2-associated syndrome due to a pathogenic variant (ORPHA:576283, frequent); SATB2-associated syndrome due to a chromosomal rearrangement (ORPHA:251028, frequent)
- BMP4: Cleft lip/palate (ORPHA:199306, frequent)
- MYT1L: MYT1L-related developmental delay-intellectual disability-obesity syndrome (ORPHA:647799, occasional)
- DYNC2I1: Jeune syndrome (ORPHA:474, occasional)
- DMPK (DM1 protein kinase): myotonic dystrophy type 1 (OMIM:160900)
- IFT172: Jeune syndrome (ORPHA:474, occasional)
- CDKN1C: Silver-Russell syndrome due to a point mutation (ORPHA:397590, very frequent)
- SCNN1B: Generalized pseudohypoaldosteronism type 1 (ORPHA:171876, occasional)
- CDH1: Cleft lip/palate (ORPHA:199306, frequent)
- TSFM: fatal mitochondrial disease due to combined oxidative phosphorylation defect type 3 (OMIM:610505)
- FGFR2: Apert syndrome (ORPHA:87, frequent); Beare-Stevenson cutis gyrata syndrome (OMIM:123790, 1/1)
- SUPT16H: 14q11.2 microduplication syndrome (ORPHA:261229, occasional)
- KLHL41: Severe congenital nemaline myopathy (ORPHA:171430, occasional)
- ACTN2: myopathy, congenital, with structured cores and z-line abnormalities (OMIM:618654)
- SCN4A: Hyperkalemic periodic paralysis (ORPHA:682, occasional)
- SIN3A: chromosome 15q24 deletion syndrome (OMIM:613406)
- RPS6KA3: Coffin-Lowry syndrome (ORPHA:192, frequent)

Further genes annotated to more specific terms (209):
AASS, ADNP, AFF4, AFG2A, ALG12, ALS2, ARID1A, ARV1, ASPA, ATP13A2, ATP6V0A1, ATP6V1B2, ATPAF2, B3GALT6, BLM, BORCS8, C2CD3, CACNA1E, CAMLG, CDKL5, CDON, CHAT, CHRNA1, CHRNB1, CHRND,
CLCN6, CLN8, CLTCL1, CNTN1, COG5, COL13A1, COL2A1, COL7A1, COX18, COX8A, CRIPTO, CTCF, DALRD3, DEGS1, DHDDS, DHRSX, DISP1, DLL1, DMXL2, DNM1L, DONSON, DOT1L, DPM1, DST, ECHS1,
EDEM3, EIF4A2, EN1, ERLIN1, FBXO22, FDFT1, FDXR, FEM1B, FGF4, FGF8, FGFR1, FOXH1, FOXP2, FUS, GALC, GAS1, GBA1, GCH1, GCSH, GGPS1, GLI2, GLRA2, GNAO1, GNB2, GNE,
GNPTAB, GPT2, GRIN1, GRM7, HACD1, HTRA2, IDH1, IKZF2, INPP4A, ITGA7, KCNA1, KDM2B, KIF5A, KMT5B, KRT14, KRT5, LGI1, LONP1, LRPPRC, LYRM4, MAP3K20, MGAT2, MPV17, MT-TE, MTRFR,
MYL2, MYO1H, NAA20, NADK2, NDUFS8, NEUROD2, NODAL, NONO, NOTCH3, NRCAM, NUDT2, NUP214, OTC, PDE10A, PDHA1, PGAP1, PGAP2, PGAP3, PIGL, PIGO, PIGP, PIGT, PIGU, PIGV, PIGW,
PIGY, PLAA, PLCH1, PNKP, POLR1A, PPP1R21, PPP2R1A, PQBP1, PRPS1, PTCH1, PTPN23, PTS, RALGAPA1, RARS2, RBSN, RHBDF2, RHOBTB2, RNU2-2, SCN1A, SCN1B, SCN2A, SCN3A, SEL1L, SELENON, SEPSECS,
SETBP1, SGSM3, SHH, SIGMAR1, SIK1, SIM1, SIX3, SLC1A4, SLC25A1, SLC25A19, SLC25A22, SLC32A1, SLC52A1, SLC5A6, SLC5A7, SMARCB1, SMARCC2, SORD, SOX11, SPG11, SPOUT1, SPTBN1, SPTBN4, SPTLC1, SPTLC2,
SRSF1, STAG2, STIL, SYNE1, TALDO1, TARDBP, TBC1D24, TBCK, TCEAL1, TFG, TGIF1, TOP3A, TOR1A, TPM3, TRAPPC12, TRIM8, TRIP4, TRMT10C, TRMT2B, TSEN15, TSEN2, TSEN34, TUBB6, TXN2, UBA1,
UBQLN2, UBTF, UGDH, UNC13A, UQCRC2, WSB2, ZFX, ZIC2, ZNF699

Identifier: HP:0008872
Parent terms: is a Feeding difficulties
Child terms with annotated genes: Poor suck (184); Nasal regurgitation (4); Nasogastric tube feeding in infancy (34); Gastrostomy tube feeding in infancy (126); Gastrojejunal tube feeding in infancy (3)
